abnormal development of heart
Xenopus tropicalis, Xenbase phenotype annotations

An abnormal development of the heart.

Identifier: XPO:0131763

Genes whose perturbation gives this phenotype (1):
- dnal4 (dynein axonemal light chain 4): morpholino injection PMID:17112317
